G protein-coupled enkephalin receptor activity
Bos taurus, Gene Ontology annotations

Combining with an enkephalin, and transmitting the signal across the membrane by activating an associated G-protein. A enkephalin is a pentapeptide (Tyr-Gly-Gly-Phe-Met or Tyr-Gly-Gly-Phe-Leu) involved in regulating nociception in the body.

Identifier: GO:0038046
Parent terms: is a G protein-coupled opioid receptor activity; is a G protein-coupled peptide receptor activity
Aspect: molecular function
Evidence codes: IBA biological aspect of ancestor; IEA electronic annotation

Genes annotated directly (1):
- OPRD1 (opioid receptor delta 1): enables, IEA; IBA
